Organism: Homo sapiens
Source: Enrichr library DisGeNET
Set type: genes associated with a disease
Resource: https://www.disgenet.org

Genes (69):
APOBEC3B, ARID1A, ATF3, ATN1, BTF3P11, CAV1, CCL2, CCN2, CD248, CD34, CDA, CLIC4, CSF1, CTNNB1, CXCL8, DICER1, DLL4, DPP4, ETV6, EZHIP, FAP, FAT1, FOXL2, GCA, GDF15,
GLI1, HGF, HIF1A, HOXB9, HTC2, ICAM3, IL15, IL2RG, IL6, JAZF1, KIT, LEPR, LIF, MCL1, MED12, MMP11, MMP2, MMP9, NFKB1, NTRK3, PAX2, PAX8, PGR, RAG1, SETD2,
SHH, SMAD2, SOX9, SP7, SPARC, SRSF2, STEAP1, TGFA, TIMP1, TNFRSF11B, TNFRSF9, TNFSF9, TP53, TWIST1, TXN, VCAN, VEGFA, YWHAE, ZNF407

Gene list: Stromal Neoplasm
